CUCUGAG
Homo sapiens, miEAA, miRBase Seed family mature

microRNAs (2):
hsa-miR-3921, hsa-miR-4653-5p
